Organism: Homo sapiens
Source: Rat Genome Database disease ontology annotations
Evidence codes: EXP inferred from experiment; IAGP association of genotype and phenotype; IEP expression pattern

Genes annotated directly (3):
- NLRC4 (NLR family CARD domain containing 4): EXP from CTD PMID:25217959
- PRF1 (perforin 1): IAGP PMID:20019066
- IL18 (interleukin 18): IEP PMID:20472718

Disease: Macrophage Activation Syndrome
A serious complication of childhood systemic inflammatory disorders that is thought to be caused by excessive activation and proliferation of T-LYMPHOCYTES and MACROPHAGES. It is seen predominantly in children with systemic onset JUVENILE IDIOPATHIC ARTHRITIS.
Identifier: DOID:9002798
Parent terms: is a lymphoproliferative syndrome; is a syndrome
